cebp-1 (CCAAT/enhancer-binding protein homolog 1)
Caenorhabditis elegans, GTRD 18.06

Method: at least one ChIP-seq meta-cluster of the factor in the promoter, -1000 to +100 bp from the transcription start site

Bound genes (1929):
spt-16, dhs-8, F52D10.12, sek-3, ccz-1, F48F5.7, 21ur-15325, R04D3.t2, tbb-2, D2021.5, C18C4.17, Y59E1B.t2, dld-1, E03E2.t1, Y38F2AR.14, K11D9.7, T10B5.4, 21ur-7632, K01A2.10, F11C1.14, Y105E8A.20, C52E4.8, vig-1, tbc-14, 21ur-8144,
F08A8.9, dad-1, glrx-3, C31E10.10, 21ur-9139, C51F7.4, rab-14, C37A2.t1, mdt-6, 21ur-10979, M60.4, C23H4.6, F13A7.11, wip-1, hpo-34, ubql-1, dnj-13, linc-107, rpl-35, C53C7.t2, T25B9.5, drap-1, rsr-1, 21ur-12023, ZK418.7,
R07E5.7, C05E4.12, pat-3, B0395.10, tsp-14, hst-2, rme-1, 21ur-11631, 21ur-15210, C14F11.14, alh-9, syp-3, F54F2.13, selt-1.1, ipla-3, meg-2, daf-8, rpl-27A, 21ur-15228, C15H11.1, swsn-7, C06A1.9, T23F11.7, K02A4.9, sma-5,
K09A11.t1, W03D2.11, cox-5A, T22F3.2, rpl-15, 21ur-8657, H10D18.5, C36E8.11, C34C12.2, ire-1, 21ur-12428, ZK622.4, K06A4.t1, mvb-12, nhr-117, ceh-100, cpsf-3, mir-55, mrps-28, 21ur-7967, tofu-5, fbxa-60, K08B12.6, C14B1.3, set-16,
Y54E10A.25, npp-14, fbxa-79, ral-1, srh-16, R02D3.8, F39H2.3, Y37B11A.3, fbxa-34, 21ur-138, M01E5.8, paa-1, C08E8.4, bag-1, F09E5.3, slrp-1, dnsn-1, sucl-1, atp-3, nhr-142, C04E7.7, ubxn-2, eelo-2, 21ur-191, cyp-33C8,
C01F6.15, F42C5.14, cyp-43A1, F10A3.17, ZK154.6, rpr-1, cku-80, C08E8.12, ugtp-1, rps-3A, trp-4, tir-1, eif-2gamma, T20G5.17, nhr-183, 21ur-8494, Y54E5A.5, linc-34, mdt-19, paqr-1, rad-50, 21ur-8766, cnk-1, nduc-2, 21ur-7955,
tag-340, Y22D7AL.6, F38G1.t2, nurf-1, C07H6.2, F55C12.10, cest-32, Y37A1B.335, Y54G2A.12, C14B4.2, F10E9.5, C42D8.14, F10E9.7, 21ur-12789, tbca-1, vhp-1, B0350.67, Y57G11C.36, F52H2.t1, ZK688.5, C04C11.8, 21ur-10786, F26E4.4, nhr-56, 21ur-1867,
ari-1.4, tac-1, E02D9.1, fbxa-153, T27E7.10, ran-5, pqn-42, uba-1, nol-58, adm-2, ndub-8, unc-116, lgg-2, F09E5.19, F46B6.15, cit-1.1, btf-1, M01B12.4, ZK484.11, R186.8, T03F7.14, ech-2, uggt-1, nhx-5, C52G5.9,
F17E5.2, F49H12.2, vpat-1, C10G11.15, T10B10.14, C33D9.8, F56C3.t1, lgg-1, erfa-3, 21ur-409, spds-1, F19B10.13, Y94H6A.3, cyp-33C6, C01A2.4, pelo-1, zak-1, ubxn-3, B0294.3, H41C03.3, rin-1, cdk-9, eef-1B.1, hmr-1, 21ur-4212,
K08C9.1, din-1, nmtn-1, F39B2.13, sup-6, F08G5.t1, 21ur-2650, anmt-1, Y38H6C.9, K02D10.3, mrck-1, F25H10.2, cbp-1, 21ur-9934, 21ur-9015, immp-1, T10B10.t2, mask-1, mir-354, B0393.10, T22B7.12, F41A4.3, E03E2.2, sca-1, F43C11.8,
fbxa-37, gbf-1, cdc-14, hpr-17, inx-11, seip-1, rpl-14, cdc-42, Y39B6A.t9, eif-1.A, ZK484.6, 21ur-1162, umps-1, ZK742.8, C34E11.20, 21ur-5229, W01A8.2, F10E9.17, egl-30, W04C9.2, 21ur-4000, abtm-1, DL2.1, 21ur-11978, T08B2.t1,
C01A2.1, T24G10.2, C14A11.9, ran-2, glp-4, fbxc-19, trap-2, oga-1, nmat-2, R53.10, fbxa-33, F08G12.3, gap-2, T25D10.4, ZK678.t1, Y73B6BL.29, K11H12.8, mir-353, pigm-1, ugt-50, F55D1.3, fbxa-150, 21ur-8889, dnj-25, mir-239.1,
Y17G9B.5, F31F7.5, F07A11.10, B0491.6, 21ur-15480, obr-1, M163.12, 21ur-3160, tmem-107, Y75B12B.12, R31.7, Y58A7A.11, F25D1.11, lep-5, C56A3.8, Y48G1C.8, F12F6.1, F27C1.2, Y38A10A.8, coa-7, C30E1.9, T22C1.1, R03G5.6, rsp-2, Y37E3.20,
hsp-3, scc-3, C10F3.15, eef-1G, aly-2, F49H12.3, K08E7.11, R07E5.16, C04G6.12, B0205.14, aqp-9, tin-9.2, C51F7.3, enpl-1, K07D4.2, hsp-90, aco-2, sgt-1, mut-15, wve-1, nol-10, C08F11.13, T22A3.t1, Y41C4A.32, 21ur-1402,
ubq-1, crim-1, C34D4.4, C14F11.11, F52A8.1, F57B9.3, B0507.2, T08B2.13, F54E4.14, T04C10.7, imp-2, K02A11.8, rde-4, 21ur-8177, crn-4, T03G6.t1, aars-2, linc-82, mir-56, C39D10.17, pals-24, swsn-3, C46F11.4, K07E3.4, F09C8.2,
Y43F8C.11, F10E7.12, npp-6, B0395.3, nas-10, C54E4.10, mekk-3, warf-1, ubq-2, glrx-5, ZK154.t3, F59A6.10, Y97E10C.1, ain-1, T28B4.14, F41B4.3, W03C9.5, W03G11.t1, ztf-13, dpy-23, prel-1, ZK829.7, 21ur-356, K03H1.19, F25H10.5,
rfip-1, ZK632.15, acl-14, lpd-9, mig-38, F40F11.5, akap-17A, Y45G5AM.3, C10C6.8, F14B4.t1, tbg-1, attf-2, M163.15, taf-12, K09C8.11, 21ur-10927, tads-1, 21ur-12014, Y57A10A.39, cup-14, pqn-71, xpo-1, ttc-4, Y45F10C.6, unc-108,
F18A11.2, ucr-2.1, F21D5.7, C40H5.t1, lin-54, cgp-1, gars-1, F33H12.7, Y82E9BL.12, sls-2.8, C24H12.4, F09G2.2, bop-1, xbx-6, 21ur-6279, mir-54, 21ur-12119, hgrs-1, W01D2.3, 21ur-15409, ZK563.8, 21ur-2239, rpc-1, pqn-51, gfi-2,
T28B11.1, T07H6.t2, K02A4.t1, dpy-27, C29F7.t2, apm-1, ugt-19, 21ur-13616, F38H4.15, DL2.2, cdk-11.2, 21ur-5535, T23F1.t2, tmem-184, T24A6.7, C16C10.4, B0507.3, M04F3.2, sqv-3, npp-9, smc-6, nop-1, K08E7.12, F10D7.5, zyg-8,
plp-2, plrg-1, F54E2.1, tomm-20, T28B4.t1, C05H8.4, C17F4.2, 21ur-10742, tank-1, linc-118, eef-1A.2, mak-2, phm-2, lec-12, letm-1, K02A6.3, F58D5.5, rpb-8, C24G6.10, F47G4.9, R11.t2, sri-5, lem-4, hmgs-1, ifet-1,
F07G11.1, Y59A8B.24, aip-1, set-4, nud-1, sax-2, C40H5.13, 21ur-2542, sls-2.1, lbp-9, B0273.1, B0280.20, rbg-1, grh-1, srv-1, C08F11.16, atg-9, sup-5, nkat-3, Y53F4B.14, vha-8, C17H12.35, Y54E5B.5, rab-39, F15A8.12,
ekl-4, C27H6.5, F10E9.4, zip-5, linc-22, 21ur-14450, R01H5.t1, ugt-20, num-1, F12F6.13, Y17D7B.13, pabp-2, F54C8.7, DC2.5, lig-4, col-38, his-37, nxf-1, wdr-48, rbm-26, K10D2.5, R13G10.5, M01E5.t1, rps-12, Y65B4BR.10,
Y46G5A.18, clu-1, Y73E7A.1, 21ur-8200, 21ur-9417, F53G12.8, ZK622.t1, 21ur-6367, 21ur-9082, vha-17, lsm-7, dsh-2, btb-14, B0041.5, F08G2.13, erh-1, hsp-1, spas-1, F21D9.4, F46G11.t2, vps-60, C18A11.13, wwp-1, W01H2.11, hex-3,
sec-24.1, ifbp-1, T19D12.11, sor-3, Y82E9BR.t1, C01B10.3, D2021.6, C25F9.2, sto-1, C05D2.16, fbxc-54, C37C3.16, B0350.73, F53B2.8, mir-8186.2, apb-1, ints-11, lin-9, linc-92, R04D3.t3, 21ur-6093, dnj-16, Y25C1A.8, F17H10.8, tim-1,
cct-1, Y24D9A.10, T14G8.5, jhdm-1, sup-36, T03G6.1, K04G7.1, W04B5.5, F08G5.18, K10H10.11, lsy-2, Y69A2AR.41, spg-7, ppk-3, D1037.1, CD4.19, Y47D3B.13, C34E11.9, C34H4.1, Y77E11A.7, C40H1.7, C14F11.t1, F09E5.18, cct-8, F21C10.17,
ppm-1.G, hxk-1, F26F4.14, zip-4, rars-1, vha-1, sqst-1, cox-6B, F02H6.72, Y43F8B.28, T19B10.15, cye-1, comt-3, Y47H9C.8, cutl-13, Y59A8B.37, C17C3.23, C05H8.3, M04F3.4, ubc-23, K02D10.1, F56A8.4, B0336.12, F37F2.4, sri-39,
F12F6.11, jmjd-4, F13D11.17, F09C6.14, F40F11.6, ttc-7, F32D8.13, sec-16A.2, M57.2, 21ur-6079, F36A2.9, larp-5, 21ur-4995, ZK678.11, klc-1, mage-1, sls-2.9, agef-1, ZK899.10, W03C9.9, plin-1, F52C9.10, B0205.13, fbxa-50, C16D9.11,
W06H8.5, F38E11.14, C06G1.t1, T27A3.12, vha-13, Y71F9AM.7, 21ur-5470, C52E12.t1, nuo-6, Y57A10A.37, T26E3.4, let-70, ulp-4, K06A4.13, piga-1, Y17D7B.2, F20D1.3, ngat-1, 21ur-10990, lin-23, F12F6.14, F57A10.2, emb-1, rps-19, 21ur-5697,
Y75B8A.49, rocf-1, act-3, ntl-11, spe-48, nspc-17, cri-3, madf-9, cct-6, K08D8.3, T26A5.10, usp-14, ZK637.14, T03F7.8, C15H11.11, riok-3, Y69A2AR.44, 21ur-15661, pugs-3, C42D8.t1, F52C9.t1, F40H3.9, M01G12.9, rab-8, R07G3.14,
21ur-9870, 21ur-8401, pms-2, rpac-19, ZK177.2, Y87G2A.16, drh-2, F48C5.4, F48E8.8, ZK899.9, allo-1, T27A3.9, ama-1, F46G11.t1, rab-18, fbxa-49, aex-4, 21ur-2987, 21ur-10477, F19B10.1, sup-1, F10C1.t1, F59C6.18, F49C12.12, mex-1,
ZK899.1, C27F2.9, Y47G6A.14, B0546.4, zfp-1, dnc-4, F44A2.t1, Y39A3A.4, F21D9.10, 21ur-11529, 21ur-8735, F02C12.1, epg-6, tag-77, disl-2, M79.7, dlc-1, cas-1, 21ur-11359, czw-1, W08E12.7, tre-1, epg-9, dgat-2, F09G2.14,
prp-19, 21ur-3824, tmyb-1, T09B4.18, C48G7.4, klp-13, lin-7, linc-99, fer-1, timm-23, scc-2, ska-3, ints-5, 21ur-11669, T23F1.8, myrf-2, C06B3.6, F09E5.11, F27C1.17, F17C11.15, F37F2.2, pqn-87, Y37E3.21, F19B10.14, rte-3,
ptrn-1, ecps-1, 21ur-944, cel-1, cnp-3, rpn-3, efhd-1, W06H8.15, F21D9.9, tasp-1, 21ur-9379, pdtf-1, dnc-1, epg-7, H06I04.5, lin-53, panl-3, F43C1.7, 21ur-6408, stn-2, ZC239.14, pde-12, 21ur-6023, F30H5.4, F42C5.16,
F28D1.13, sucg-1, pho-9, mir-239.2, mir-62, usp-50, ncl-1, Y24D9A.9, F44A2.10, WBGene00017862, iff-2, C53C7.6, F02H6.t1, mrps-7, phaf-1, tiar-2, C37A2.8, rpb-11, W07G1.25, ubxn-6, epg-4, smc-5, pak-2, jun-1, mocs-1,
T23F1.t1, F55A3.7, K09F6.10, nipi-3, T28B11.17, D1007.20, atfs-1, srsx-3, smg-2, C47E8.4, C02D4.15, K08E7.t1, mir-52, mir-2214, cyc-1, F12D9.t2, K09D9.1, ran-1, Y39B6A.70, rib-2, K09C8.t1, sre-23, fbxa-106, C37C3.9, linc-27,
ceh-38, cdr-4, C47E12.10, bre-4, F32E10.10, trap-3, F44E7.4, R04A9.t1, C15H11.12, F08G5.3, K11H12.12, T26A8.4, haf-7, C47E12.12, 21ur-1261, Y39A1A.21, Y37A1B.337, Y53F4B.48, F39B2.14, F17A9.4, eif-2Bepsilon, srz-85, bcl-7, H09I01.2, T28B8.1,
C10G11.17, H36N01.4, latd-1, mrpl-28, C05D2.17, mir-90, ZK265.10, mppb-1, Y37A1B.336, C33G3.12, pges-2, gst-27, srpa-68, mog-1, VF15C11L.2, tub-2, clp-9, Y55F3AR.2, Y55F3BR.11, ppm-1.A, gmps-1, mfsd-12, C18B12.4, C17C3.22, B0034.8,
21ur-11860, C25F9.11, T09F5.12, C08H9.18, R06C1.10, Y75B12B.11, dnj-9, T25E4.3, syf-2, Y74C9A.6, algn-5, spr-1, C07B5.9, Y41C4A.24, prel-3, fbxb-85, zip-9, fli-1, C56A3.5, Y38F2AR.16, 21ur-14874, 21ur-3686, 21ur-10371, xbp-1, C14F11.29,
C17H12.32, F13D11.20, DY3.8, ZK829.13, cap-2, Y18D10A.3, C06B3.7, C27H6.8, prp-40, R11.t1, ints-4, Y22D7AL.17, C18B2.4, F46B3.14, T26C11.t1, vab-10, F48A11.4, ogt-1, nhl-2, T07D3.12, T22F3.t2, Y54E2A.4, dnj-14, T24B8.7, utx-1,
21ur-12279, 21ur-10975, Y69A2AR.45, ced-9, nex-1, C49G7.7, cdk-4, 21ur-9633, ZC13.1, ZC443.8, his-72, rpl-10L, aak-2, W06D11.1, vha-12, lev-9, R06C1.4, vps-2, W01G7.4, F22G12.t1, icln-1, Y51F10.4, sym-4, C54F6.18, cdka-1,
F40H3.7, 21ur-14413, ZK1010.t1, snrp-40.1, linc-28, nhr-57, nhr-131, unc-96, mog-4, C46C2.8, abcf-1, 21ur-2161, rps-26, rpl-11.2, mars-1, ears-2, sco-1, T19E7.26, F54E4.11, F54E7.11, F11C1.10, dnj-19, rab-5, F54F7.6, F55A11.11,
Y59E1B.5, Y4C6A.68, spd-5, ztf-26, rps-28, hat-1, Y94H6A.10, Y65A5A.2, F54H12.9, fbxa-162, W08G11.6, T13C5.6, F17C11.24, vpr-1, zfp-3, serp-1.1, chat-1, T26G10.1, F40F12.9, simr-1, F29C4.12, atad-3, srp-8, ctf-4, 21ur-14492,
rfc-4, F25D1.10, acly-1, nfx-1, C50H2.16, T18D3.t1, R07E3.4, Y43D4A.t2, Y57E12AL.1, haf-3, K08B12.7, C08F11.116, F54C9.16, W09C5.12, C16A3.11, ubc-25, rpl-3, F02E9.5, fbxa-129, 21ur-12634, K02C4.2, cul-1, svh-2, 21ur-1030, F27C1.16,
myrf-1, R11.t3, T07E3.4, T27A8.8, F20D12.12, 21ur-13651, sls-2.2, ppm-2, K11D9.6, fahd-1, tppp-1, mob-2, W02D9.2, K12H6.6, F42H10.2, Y95B8A.6, R10E11.10, F29D10.7, W04D2.7, Y39E4B.6, Y39G8B.2, F08G2.12, lin-59, otub-2, K02A4.4,
fbxa-3, F44A6.8, T24B8.12, C40C9.t1, linc-46, T20B12.12, 21ur-3995, btbd-10, F08G2.4, T13H2.8, rpl-37A, sld-2, ZC455.t1, 21ur-13431, AH9.7, prp-8, chdp-1, sma-2, etr-1, rsl-24D1, fbxc-6, R74.11, T15B12.t1, Y41E3.459, atf-4,
Y23H5B.7, srp-6, R05F9.14, C03B8.3, F46G11.19, rskd-1, C56A3.4, F47F6.13, F54D1.17, mev-1, unc-85, cpt-2, epn-1, ZC506.1, F26D11.12, 21ur-148, his-56, hst-3.1, 21ur-2237, C17H12.2, nhr-50, srg-45, F56F3.11, sdha-1, abhd-5.2,
R06C1.8, ZK994.t2, ndk-1, tbb-1, C11H1.7, 21ur-10433, C25F9.14, pqn-70, 21ur-5629, vps-4, zip-2, mom-1, 21ur-13979, znf-706, fbxa-210, F54C9.12, math-33, D1007.22, F18A11.8, ZK643.9, R03H10.6, spp-18, Y39G10AR.24, F26D11.13, ubl-5,
clp-7, K02C4.7, Y51H4A.939, riok-1, T14F9.13, F54D5.22, Y87G2A.1, atx-2, Y75B8A.23, rpl-12, Y87G2A.18, T19B4.8, C39F7.1, spcs-3, R12C12.7, tag-65, skr-16, mig-5, Y18D10A.4, 21ur-8731, M02B7.2, mnk-1, Y53F4B.54, T19B4.9, F55A12.5,
F56D2.5, nhr-47, 21ur-9826, R160.11, Y46G5A.34, C34G6.13, Y57G11C.3, pdi-6, F59A2.5, imb-3, smrd-1, F58B3.6, jtr-1, T04C10.8, xpa-1, trap-1, F37D6.3, drr-2, F41A4.t1, F33C8.8, 21ur-449, eif-2Bbeta, F52D10.7, linc-78, T19H5.4,
21ur-11931, cepr-104.2, Y53F4B.47, F40F9.15, tmd-2, mlcd-1, atp-1, E03H4.8, cpz-2, exos-4.1, did-2, F54E4.17, R08C7.19, Y22D7AL.t4, K08F11.7, M79.14, rpa-2, R03D7.13, T28B11.14, irld-6, Y116A8A.150, Y54G11A.3, Y39B6A.43, cec-5, F29D10.6,
tin-13, ani-1, wht-3, aat-3, dhhc-4, C45B11.9, rsd-3, nhr-255, C16A11.4, F33E11.3, Y39A1A.22, mcrs-1, 21ur-3220, F36H1.17, aap-1, fbxa-90, mrpl-12, par-2, Y17D7B.3, T23F11.10, ubc-9, F52H2.14, ccar-1, pha-4, hrpu-1,
ftt-2, T22C1.14, W05B2.8, C52B11.5, rpl-7A, hxk-2, mob-3, Y48G8AL.19, 21ur-4225, C09B7.2, fib-1, top-2, Y75B8A.39, Y43D4A.t1, cox-7C, W05H12.4, Y23H5B.10, pqn-21, C04A11.t1, gob-1, clic-1, T09B4.3, tgs-1, C45B11.2, idhg-1,
daf-15, ZK112.14, F55A12.16, hsr-9, C27H5.9, F17C11.21, clsp-1, 21ur-12798, fat-1, ZK632.10, C51E3.12, set-5, glit-1, dli-1, T05A8.2, 21ur-10255, cyc-2.1, F25A2.1, F08G5.t2, T28B11.18, rsks-1, nhr-112, eef-2, C35B8.6, F18H3.1,
Y46E12BL.9, C49G7.12, F54C9.14, K02D10.8, ZC416.2, ctr-9, H37A05.5, wshc-2, eif-3.G, F36D3.4, cyp-33C7, ZK112.4, pde-6, T13H2.9, znf-598, F54E7.10, F54C9.17, W06H8.16, 21ur-9930, tli-1, rsp-1, chmp-7, ippk-1, nmy-2, F57G12.6,
ify-1, 21ur-12538, mbk-1, maa-1, C53C7.t3, C46F11.5, F08B1.8, F59C6.15, K10C3.10, hmg-6, cit-1.2, Y58A7A.4, mir-51, tba-1, F55A11.10, hrpu-2, gtsf-1, rte-1, 21ur-1150, C09E9.1, F40F11.3, F53E4.1, hgap-2, rad-54.L2, pdi-3,
fust-1, 21ur-1645, F46H5.2, W04D2.14, rop-1, ergi-3, T25G3.3, T07A9.12, ddp-1, C08F11.19, unc-94, ZK899.t1, F55D1.1, ifg-1, T10B5.13, ceh-19, C13C12.7, bmy-1, madd-3, F47F6.15, inf-1, Y39B6A.37, ari-1.3, F26F2.7, R186.3,
H01A20.3, K08B5.2, har-1, 21ur-10649, F16B12.4, C49A9.10, mans-3, glb-23, rbc-2, glrx-10, F01D5.12, phb-1, Y48B6A.21, npp-8, ufbp-1, fbxa-97, C25F9.16, mrpl-23, 21ur-3501, F37C4.5, 21ur-724, etfb-1, F46G11.11, F44E7.9, ipla-2,
spcs-2, lsy-13, dolk-1, Y9C9A.111, ztf-7, F07F6.8, Y54E10A.27, Y34D9A.8, irg-2, ceh-60, tif-1A, cept-2, kbp-4, F13B9.9, CD4.18, 21ur-8345, F52G3.6, F59B1.8, 21ur-132, C15H11.16, Y43F8C.3, ints-1, C24G6.12, lin-46, T23F1.9,
R01H5.2, unc-23, fbxc-41, nono-1, lem-2, mpz-5, dbn-1, C08F8.9, algn-14, 21ur-10890, oac-7, rme-4, F07H5.5, rpl-24, T23B3.8, ucr-2.2, K10C3.5, C32D5.8, T15D6.1, lgl-1, C03H12.1, ced-7, Y105C5A.1272, sms-5, F44E5.4,
K10C3.13, dnc-2, ddx-17, linc-44, cdc-48.1, C10G8.9, C18E9.9, ZK563.t1, T01G1.t2, Y37A1B.333, 21ur-5945, F58G1.11, F08G5.t3, 21ur-14129, F56F3.10, hsp-43, T19D12.5, gid-2, K11D2.4, F11A10.9, pdhk-2, F02D10.14, twk-5, sec-3, cox-14,
K07B1.4, F10G8.11, unc-115, dhc-1, 21ur-12859, adss-1, C07E3.15, ash-2, 21ur-3162, ins-39, lis-1, atf-6, C33G3.t2, 21ur-11966, 21ur-3240, mrp-2, K07A1.19, B0361.13, C37C3.2, M03C11.3, pri-2, CD4.17, F13C5.2, fbxb-58, R13A5.7,
Y50D4C.8, tos-1, F54D5.9, F08G2.10, ZK622.8, rps-10, F08G2.17, Y71H2AM.20, klp-7, tsp-21, 21ur-11431, anr-36, C09G1.2, Y97E10AR.1, nhr-35, C14B9.t2, knl-2, ZK632.11, slfl-5, 21ur-8065, iars-1, M7.15, C56C10.14, kgb-1, C53B7.8,
LLC1.120, rps-20, fah-1, crh-1, eif-3.C, larp-1, dap-1, ketn-1, 21ur-6436, Y37H2A.16, cpna-3, F40B5.2, B0280.6, tag-342, nhr-68, plc-2, Y39A3CL.15, npp-3, vnut-1, ZK484.9, C29H12.2, H36N01.1, F41D9.t3, kin-35, sec-61.B,
ltd-1, Y106G6E.7, F28C10.3, C46C2.11, F09C8.4, rab-7, dagl-2, pkhm-2, Y67A10A.14, agt-2, F08G5.19, 21ur-10657, 21ur-9650, mog-7, fbxa-98, C14F11.16, mics-1, mec-12, T21B4.19, pars-1, K04G2.15, idh-1, metl-1, F09C6.3, Y58A7A.3,
efl-1, cey-4, F10B5.2, F29C4.t1, 21ur-10547, T06C12.16, Y54G11A.17, F13A7.12, K10G4.13, snr-4, dus-2, C17G1.9, Y56A3A.33, R01B10.7, ndua-8, egli-1, rabi-1, ile-2, B0273.111, nft-1, haf-6, eef-1A.1, F55C10.8, ZK484.10, R12C12.13,
F07A11.15, nhr-49, Y37E3.27, ZK177.9, T02C12.8, F47D12.9, F33A8.11, F44E5.5, malt-1, rsef-1, zyg-9, Y57E12AL.6, C02F5.15, rps-23, F31F7.6, Y75B8A.7, C18D11.3, frg-1, rnf-1, srr-10, fdps-1, F40F9.14, C52E4.14, T22B7.17, gldi-2,
vps-37, Y4C6A.1, istr-1, 21ur-7941, alg-2, F54E12.2, snap-1, Y37E3.29, K08A8.8, F28F5.4, F56C9.10, F08A8.8, daf-16, C49G7.10, srp-2, ZK994.7, T25E4.t1, phf-30, meic-1, ugt-62, ooc-3, 21ur-13977, ZK1055.7, cyp-25A4, Y22D7AR.3,
ZC239.13, dpm-3, B0334.12, 21ur-8796, T19E7.23, C56C10.15, cogc-2, gst-38, C43G2.t1, Y37H2A.14, F32A11.1, Y105C5A.1268, F16A11.9, ZC21.10, R74.7, 21ur-6721, F09F7.5, rpb-12, 21ur-1241, Y22D7AR.12, snb-1, F13H8.2, Y57A10A.38, 21ur-2361, K01G5.10,
nosr-1, cebp-1, F53C11.5, C08B11.13, C14F11.26, tbb-6, frm-10, ftn-2, rpl-22, F09A5.11, M110.3, 21ur-1908, F12F6.17, ikke-1, 21ur-7518, nhr-3, M88.10, F59C6.19, WBGene00195249, sid-5, T13H2.6, K01G5.12, rnf-121, 21ur-12468, 21ur-10205,
Y45F10A.7, M163.13, T23B3.9, F29G6.4, fbxc-58, nrde-2, C14B9.13, eif-3.J, haf-2, saps-1, ZK154.8, str-12, F52E4.5, rpl-5, E03H4.9, arp-1, Y38A10A.10, mel-46, 21ur-3591, K12H4.5, crt-1, Y43F8C.22, T01H3.8, elof-1, set-21,
mel-26, asb-2, 21ur-401, F36A2.7, ugt-51, skn-1, nduf-2.2, usp-4, 21ur-4123, Y75B8A.41, vps-50, hrpk-1, egl-13, Y39G10AR.26, T21B4.t1, 21ur-12499, wrt-3, rpt-3, reps-1, Y58A7A.5, Y54F10AR.1, Y54G11A.2, nhr-48, Y69A2AR.t2, chil-24,
C02D4.5, Y49E10.36, 21ur-10014, dkc-1, C06A5.3, K11H12.13, lst-4, mir-5549, rps-13, rpl-18A, T22A3.11, T13H2.7, alx-1, B0523.6, nra-2, unc-16, 21ur-2298, 21ur-413, mrg-1, mtm-3, cpi-2, hsp-16.11, enu-3.1, B0350.t1, cnb-1,
21ur-13751, W04C9.6, ZC47.8, smu-1, rbc-1, C42D4.18, Y105E8A.28, F17H10.t1, spc-1, rad-51, T04C12.21, 21ur-10879, B0457.6, unc-14, K02C4.8, 21ur-10291, cox-5B, 21ur-10558, Y53G8AR.10, H09I01.4, tpan-1, C18B12.9, Y17G7B.25, Y54G2A.18, vps-72,
K05F1.6, C40C9.8, snt-3, F25B4.4, eif-3.B, 21ur-6057, K12H4.7, lin-28, Y39B6A.5, F55A8.3, Y73B6BL.31, T02E1.9, Y39A1A.28, Y41D4B.4, F57B10.17, lido-15, Y43D4A.5, klp-18, fbxa-2, F44E7.17, eif-3.I, daf-10, tba-2, R12C12.6, mog-3,
kvs-3, cert-1, K02H8.5, let-607, W06B11.8, hmg-1.2, crn-2, 21ur-4109, ess-2, C02D4.16, T14F9.t1, vps-32.1, C53C7.t1, smr-1, K09F6.13, Y39A1A.27, pcn-1, F16B4.2, F23F1.5, ddi-1, figl-1, C09G9.1, C45B11.8, fbxl-2, T21B4.18,
spgt-1, col-96, dlk-1, fbxa-158, uncp-18, bath-42, sma-9, T04A8.17, C14F11.31, M01G12.8, sec-61.G, fbxc-50, 21ur-4916, cct-7, F42G4.5, eif-2beta, famh-136, CD4.14, K07A1.t1, R01B10.2, C17G1.14, C34C12.8, F46H6.11, 21ur-827, nhr-154,
Y37E3.22, T28F4.1, cmtr-1, gmeb-1, baf-1, Y17G7B.18, ZC443.3, T10B10.t1, 21ur-2557, R08C7.17, 21ur-14318, F21C10.3, 21ur-14027, F55A11.13, F01D5.14, rps-15, Y43F8B.17, icd-1, C04E7.t1, T04F8.8, W03F8.4, 21ur-13014, C40C9.6, spat-3, pas-3,
eel-1, mai-1, K05C4.2, F10C1.16
